# increased adrenal cortical tumor incidence

Organism: Mus musculus
Source: Mouse Genome Informatics, Mammalian Phenotype annotations of single-gene genotypes

greater than the expected number of neoplams in the adrenal cortex occurring in a specific population in a given time period

Genes whose perturbation gives this phenotype (2):
- Men1 (multiple endocrine neoplasia 1): Men1<tm1Zqw>/Men1<+> PMID:12819299; Men1<tm1Rvt>/Men1<+> PMID:19620250
- Sptbn1 (spectrin beta, non-erythrocytic 1): Sptbn1<tm1Mish>/Sptbn1<+> PMID:20739274

Identifier: MP:0010366
Synonyms: increased adrenal cortical tumour incidence
Parent terms: is a increased adrenal gland tumor incidence
Child terms with annotated genes: increased adrenocortical adenoma incidence (1)
